# response to tumor necrosis factor

Organism: Mus musculus
Source: Gene Ontology annotations
Aspect: biological process
Evidence codes: IBA biological aspect of ancestor; IDA direct assay; IEA electronic annotation; IEP expression pattern; IMP mutant phenotype; ISO sequence orthology; ISS sequence or structural similarity

Any process that results in a change in state or activity of a cell or an organism (in terms of movement, secretion, enzyme production, gene expression, etc.) as a result of a tumor necrosis factor stimulus.

Genes annotated directly (11):
- Slc22a5 (solute carrier family 22 (organic cation transporter), member 5): involved in, IDA (occurs in apical plasma membrane; occurs in colon epithelial cell) PMID:20722056; ISO
- Endog (endonuclease G): acts upstream of or within, IMP PMID:14663139
- Ubd (ubiquitin D): involved in, IEP PMID:16782901; IEA; IBA
- Ccl5 (C-C motif chemokine ligand 5): acts upstream of or within, IDA PMID:1375672
- Tuba1a (tubulin, alpha 1A): involved in, IDA PMID:20037577
- Wfdc21 (WAP four-disulfide core domain 21): acts upstream of or within, IDA PMID:18492766
- Cd14 (CD14 antigen): involved in, ISO; IEA
- Ikbip (IKBKB interacting protein): acts upstream of or within, IMP PMID:31826938
- Tnfrsf11a (tumor necrosis factor receptor superfamily, member 11a, NFKB activator): involved in, IMP PMID:19940926
- Trim32 (tripartite motif-containing 32): involved in, IDA PMID:16816390
- Chi3l1 (chitinase 3 like 1): involved in, ISS; IEA

Genes annotated directly: involved in, ISO (8):
Slc22a21 Nos2 Rps6kb1 Map4k3 Insr Map2k7 Adam9 Aff3

Genes annotated directly: involved in, ISS; IEA; ISO (4):
- Smpd1 (sphingomyelin phosphodiesterase 1, acid lysosomal)
- Sphk1 (sphingosine kinase 1)
- Jak2 (Janus kinase 2)
- Adipoq (adiponectin, C1Q and collagen domain containing)

Genes annotated directly: involved in, IEA; ISO (6):
- Ythdc2 (YTH domain containing 2)
- Cxcl16 (C-X-C motif chemokine ligand 16)
- Adam10 (a disintegrin and metallopeptidase domain 10)
- Gch1 (GTP cyclohydrolase 1)
- Ripk1 (receptor (TNFRSF)-interacting serine-threonine kinase 1)
- Casp8 (caspase 8)

Genes annotated directly: involved in, IEA (5):
Adamts13, Nub1, Ggt1, Nmnat3, Ccl2

Further genes annotated to more specific terms (158):
Acod1, Actn4, Actr3, Adamts12, Adamts7, Aim2, Akt1, Ankrd1, Asah1, Ass1, Bag4, Birc2, Birc3, Brca1, Cactin, Camp, Card14, Ccr1, Cd70, Cdip1, Cebpa, Cfl1, Chuk, Cib1, Cldn1,
Col1a1, Commd7, Crhbp, Cx3cl1, Cx3cr1, Cyba, Dab2ip, Dbn1, Dcstamp, Eda2r, Edn1, Eed, Erbin, Fabp4, Fas, Fos, Foxo3, Gata3, Gba1, Gbp3, Gpd1, Gper1, Gsdme, Gusb, Has2,
Hdac1, Hes1, Hyal1, Hyal2, Hyal3, Ikbkb, Ikbkg, Il6, Ilk, Inpp5k, Irf1, Kcnj11, Klf2, Krt18, Krt8, Lcn2, Lims1, Map3k7, Mapk1, Mapk14, Mapk3, Mir101b, Mir103-1, Mir103-2, Mir1195,
Mir125b-1, Mir125b-2, Mir143, Mir146b, Mir148a, Mir1934, Mir221, Mir222, Mir331, Mir378a, Mir467b, Mir467f, Mir494, Mir690, Mir695, Myod1, Myog, Nfe2l2, Nfkb1, Nfkbia, Nkx3-1, Npnt, Nr1d1, Nr2c2, Nsmaf,
Ocstamp, Pck1, Pck2, Pid1, Plvap, Postn, Prpf8, Ptk2b, Pycard, Rack1, Rbck1, Rela, Rnf31, Rora, Rps3, Rraga, Sfrp1, Sgms1, Sharpin, Sirt1, Slc2a4, Smpd3, Smpd4, Snrnp70, St18,
Stat1, Tank, Tifa, Tmc8, Tmsb4x, Tnf, Tnfrsf13c, Tnfrsf17, Tnfrsf18, Tnfrsf1a, Tnfrsf1b, Tnfrsf21, Tnfrsf4, Tnfsf11, Tnfsf13b, Tnfsf18, Tradd, Traf1, Traf2, Traf3, Traf3ip2, Traf5, Traf6, Trp53, Txndc17,
Umod, Wdr35, Ybx3, Zc3h12a, Zfand6, Zfp36, Zfp36l1, Zfp36l2

Identifier: GO:0034612
Synonyms: response to TNF
Parent terms: is a response to cytokine
Child terms with annotated genes: cellular response to tumor necrosis factor (165)
